Disease: Brain Tumor, Primary
Species: Homo sapiens
Database: DisGeNET, curated associations
UMLS: C0750974
Class: Neoplastic Process

Associated genes (33):
- MGMT (O-6-methylguanine-DNA methyltransferase): score 0.32; CTD; 1 papers
- CCND1 (cyclin D1): score 0.31; CTD; 2 papers
- CDKN2A (cyclin dependent kinase inhibitor 2A): score 0.31; CTD; 2 papers
- SOX2 (SRY-box transcription factor 2): score 0.31; CTD; 1 papers
- ALK (ALK receptor tyrosine kinase): score 0.30; CTD; 1 papers
- CDK4 (cyclin dependent kinase 4): score 0.30; CTD; 1 papers
- CYP2C9 (cytochrome P450 family 2 subfamily C member 9): score 0.30; CTD; 1 papers
- DAPK1 (death associated protein kinase 1): score 0.30; CTD; 1 papers
- HRAS (HRas proto-oncogene, GTPase): score 0.30; CTD; 1 papers
- IL2 (interleukin 2): score 0.30; CTD; 1 papers
- ITGB2 (integrin subunit beta 2): score 0.30; CTD; 1 papers
- PCNA (proliferating cell nuclear antigen): score 0.30; CTD; 1 papers
- PON1 (paraoxonase 1): score 0.30; CTD; 1 papers
- PTCH1 (patched 1): score 0.30; CTD; 1 papers
- RELA (RELA proto-oncogene, NF-kB subunit): score 0.30; CTD; 1 papers
- S100B (S100 calcium binding protein B): score 0.30; CTD; 1 papers
- SMO (smoothened, frizzled class receptor): score 0.30; CTD; 1 papers
- SOD2 (superoxide dismutase 2): score 0.30; CTD; 1 papers
- SPP1 (secreted phosphoprotein 1): score 0.30; CTD; 1 papers
- TGFBR2 (transforming growth factor beta receptor 2): score 0.30; CTD; 1 papers
- TGM2 (transglutaminase 2): score 0.30; CTD; 1 papers
- VEGFA (vascular endothelial growth factor A): score 0.30; CTD; 1 papers
- IQGAP1 (IQ motif containing GTPase activating protein 1): score 0.30; CTD; 1 papers
- YAP1 (Yes1 associated transcriptional regulator): score 0.30; CTD; 1 papers
- IQGAP2 (IQ motif containing GTPase activating protein 2): score 0.30; CTD; 1 papers
- SIRT1 (sirtuin 1): score 0.30; CTD; 1 papers
- FJX1 (four-jointed box kinase 1): score 0.30; CTD; 1 papers
- EML4 (EMAP like 4): score 0.30; CTD; 1 papers
- DLL1 (delta like canonical Notch ligand 1): score 0.30; CTD; 1 papers
- DTX2 (deltex E3 ubiquitin ligase 2): score 0.30; CTD; 1 papers
- AMOT (angiomotin): score 0.30; CTD; 1 papers
- HES5 (hes family bHLH transcription factor 5): score 0.30; CTD; 1 papers
- NRARP (NOTCH regulated ankyrin repeat protein): score 0.30; CTD; 1 papers
